mitochondrial encephalomyopathy
Rattus norvegicus, Alliance of Genome Resources disease annotations

A heterogenous group of disorders characterized by alterations of mitochondrial metabolism that result in muscle and nervous system dysfunction. These are often multisystemic and vary considerably in age at onset (usually in the first or second decade of life), distribution of affected muscles, severity, and course. (From Adams et al., Principles of Neurology, 6th ed, pp984-5)

Identifier: DOID:890
Synonyms: mitochondrial encephalomyopathies
Parent terms: is a mitochondrial myopathy; is a Metabolic Brain Diseases
Child terms with annotated genes: COX deficiency, infantile mitochondrial myopathy (4); mitochondrial complex V (ATP synthase) deficiency nuclear type 2 (1); Alpers-Huttenlocher syndrome (2); mitochondrial DNA depletion syndrome 5 (1); mitochondrial DNA depletion syndrome 8A (1); mitochondrial DNA depletion syndrome 13 (1); mitochondrial DNA depletion syndrome 14 (1); combined oxidative phosphorylation deficiency 7 (1); combined oxidative phosphorylation deficiency 6 (1); MERRF Syndrome (1); MELAS syndrome (4)
Evidence codes: IEA electronic annotation

Associated genes (15):
- Vars1 (valyl-tRNA synthetase 1): implicated via orthology, IEA based on VAS1 (Sce)
- Sdhb (succinate dehydrogenase complex iron sulfur subunit B): implicated via orthology, IEA based on SDH2 (Sce)
- Cox6b2 (cytochrome c oxidase subunit 6B2): implicated via orthology, IEA based on COX12 (Sce)
- LOC120103152 (cytochrome c oxidase subunit 6B1-like): implicated via orthology, IEA based on COX12 (Sce)
- Cox6a1 (cytochrome c oxidase subunit 6A1): implicated via orthology, IEA based on levy (Dme)
- Cox6a2 (cytochrome c oxidase subunit 6A2): implicated via orthology, IEA based on levy (Dme)
- mt-Nd3 (NADH dehydrogenase 3, mitochondrial): implicated via orthology, IEA based on MT-ND3 (Hsa)
- Tymp (thymidine phosphorylase): implicated via orthology, IEA based on TYMP (Hsa)
- Opa1 (OPA1, mitochondrial dynamin like GTPase): implicated via orthology, IEA based on MGM1 (Sce)
- mt-Atp6 (ATP synthase 6, mitochondrial): implicated via orthology, IEA based on mt:ATPase6 (Dme)
- Cox11 (cytochrome c oxidase copper chaperone COX11): implicated via orthology, IEA based on COX11 (Sce)
- Vars2 (valyl-tRNA synthetase 2, mitochondrial): implicated via orthology, IEA based on VAS1 (Sce)
- Cox6b1 (cytochrome c oxidase subunit 6B1): implicated via orthology, IEA based on COX12 (Sce)
- Atp7a (ATPase copper transporting alpha): implicated via orthology, IEA based on Atp7a (Mmu)
- Polg (DNA polymerase gamma, catalytic subunit): implicated via orthology, IEA based on POLG (Hsa)

Further genes annotated to more specific terms (15):
Aifm1, Aqp4, Coa5, Coa6, Cox15, Fbxl4, Mrm2, mt-Co3, mt-Nd1, mt-Nd5, Mtrfr, Rrm2b, Sucla2, Tmem70, Trmu
